# determination of digestive tract left/right asymmetry

Organism: Homo sapiens
Source: Harmonizome dataset GO Biological Process Annotations 2015
Set type: biological process

Determination of the asymmetric location of various parts of the digestive tract with respect to the left and right halves of the organism. The digestive tract is the anatomical structure through which food passes and is processed. (Gene Ontology, GO_0071907)

Genes (7):
CCDC39 ZIC3 NPHP3 MEGF8 CCDC40 DNAAF1 DNAAF19

Link: http://amigo.geneontology.org/amigo/term/GO:0071907
